# T-cell immunodeficiency, congenital alopecia, and nail dystrophy

Organism: Mus musculus
Source: Rat Genome Database disease ontology annotations
Evidence codes: IAGP association of genotype and phenotype; ISO sequence orthology

A severe combined immunodeficiency characterized by congenital alopecia, severe T-cell immunodeficiency, and ridging, pitting or curving of all nails that has material basis in homozygous mutation in the FOXN1 gene on chromosome 17q11-q12.

Genes annotated directly (1):
- Foxn1 (forkhead box N1): IAGP from MouseDO; ISO from CTD; ISO from OMIM; 1 more

Identifier: DOID:0060769
Synonyms: alymphoid cystic thymic dysgenesis; congenital alopecia and nail dystrophy associated with severe functional T-cell immunodeficiency; Pignata Guarino syndrome; severe T-cell immunodeficiency-congenital alopecia-nail dystrophy syndrome; winged helix deficiency
Parent terms: is a autosomal recessive disease; is a physical disorder; is a nail disease; is a severe combined immunodeficiency; is a alopecia
